# positive regulation of anaphase-promoting complex-dependent catabolic process

Organism: Drosophila melanogaster
Source: Gene Ontology annotations
Aspect: biological process
Evidence codes: IBA biological aspect of ancestor; IMP mutant phenotype

Any process that activates or increases the frequency, rate or extent of anaphase-promoting complex-dependent catabolic process.

Genes annotated directly (4):
- fzy (fizzy): involved in, IBA
- cort (cortex): involved in, IMP (happens during female meiosis I; happens during female meiosis II) PMID:18020708; IBA
- fzr2 (fizzy-related 2): involved in, IBA
- fzr (fizzy-related): involved in, IBA

Identifier: GO:1905786
Parent terms: is a positive regulation of proteasomal ubiquitin-dependent protein catabolic process; is a regulation of anaphase-promoting complex-dependent catabolic process
Regulates: positively regulates anaphase-promoting complex-dependent catabolic process
